GO term: lactate transport
Species: Sus scrofa
Database: Gene Ontology annotations
Description: The directed movement of lactate into, out of or within a cell, or between cells, by means of some agent such as a transporter or pore. Lactate is 2-hydroxypropanoate, CH3-CHOH-COOH; L(+)-lactate is formed by anaerobic glycolysis in animal tissues, and DL-lactate is found in sour milk, molasses and certain fruit juices.
Identifier: GO:0015727
Parent terms: is a monocarboxylic acid transport; is a organic hydroxy compound transport
Child terms with annotated genes: lactate transmembrane transport (5)
Aspect: biological process
Evidence codes: IEA electronic annotation

Genes annotated directly (1):
- SLC5A8 (solute carrier family 5 member 8): involved in, IEA

Further genes annotated to more specific terms (4):
- LOC100156854 (monocarboxylate transporter 1)
- SLC16A3 (solute carrier family 16 member 3)
- SLC16A7 (solute carrier family 16 member 7)
- SLC5A12 (solute carrier family 5 member 12)
